GO term: Ndc80 complex
Species: Candida dubliniensis CD36
Database: Gene Ontology annotations
Description: An essential outer kinetochore complex involved in the attachment of microtubule ends to the chromosomes during mitosis.
Identifier: GO:0031262
Synonyms: Nuf2-Ndc80 complex
Parent terms: is a protein-containing complex; part of outer kinetochore
Aspect: cellular component
Evidence codes: IEA electronic annotation

Genes annotated directly (1):
- CD36_31230 (uncharacterized protein): part of, IEA
